# GOBP_GLUTATHIONE_TRANSMEMBRANE_TRANSPORT

Organism: Homo sapiens
Source: MSigDB 2026.2.Hs, GO biological process

glutathione transmembrane transport

Members (7):
- ABCC1 (ATP binding cassette subfamily C member 1 (ABCC1 blood group))
- ABCC4 (ATP binding cassette subfamily C member 4 (PEL blood group))
- ABCC5 (ATP binding cassette subfamily C member 5)
- GJA1 (gap junction protein alpha 1)
- SLC13A3 (solute carrier family 13 member 3)
- SLC25A39 (solute carrier family 25 member 39)
- SLC25A40 (solute carrier family 25 member 40)

Exact source: GO:0034775
